# acetylcholine-mediated vasodilation involved in regulation of systemic arterial blood pressure (GO:0003069)

Organism: Homo sapiens
Source: miEAA, GO Annotations indirect mature

microRNAs (256):
hsa-let-7a-5p, hsa-let-7b-5p, hsa-let-7c-5p, hsa-let-7d-5p, hsa-let-7e-5p, hsa-let-7f-5p, hsa-let-7g-5p, hsa-let-7i-5p, hsa-miR-106a-5p, hsa-miR-106b-5p, hsa-miR-10a-3p, hsa-miR-1179, hsa-miR-1236-5p, hsa-miR-1252-3p, hsa-miR-1252-5p, hsa-miR-125b-1-3p, hsa-miR-1263, hsa-miR-1265, hsa-miR-1283, hsa-miR-1285-5p, hsa-miR-1287-5p, hsa-miR-1302, hsa-miR-130a-5p, hsa-miR-1343-3p, hsa-miR-142-5p,
hsa-miR-144-5p, hsa-miR-145-3p, hsa-miR-146a-3p, hsa-miR-150-3p, hsa-miR-17-3p, hsa-miR-17-5p, hsa-miR-181c-3p, hsa-miR-183-3p, hsa-miR-185-5p, hsa-miR-186-3p, hsa-miR-1911-3p, hsa-miR-197-3p, hsa-miR-199a-3p, hsa-miR-199b-3p, hsa-miR-200a-5p, hsa-miR-200b-5p, hsa-miR-202-3p, hsa-miR-203a-3p, hsa-miR-204-5p, hsa-miR-20a-5p, hsa-miR-20b-5p, hsa-miR-211-5p, hsa-miR-2116-3p, hsa-miR-212-3p, hsa-miR-222-3p,
hsa-miR-222-5p, hsa-miR-23a-3p, hsa-miR-23b-3p, hsa-miR-23c, hsa-miR-301a-5p, hsa-miR-301b-5p, hsa-miR-30a-5p, hsa-miR-30c-1-3p, hsa-miR-30c-2-3p, hsa-miR-3120-3p, hsa-miR-3121-3p, hsa-miR-3123, hsa-miR-3125, hsa-miR-3129-5p, hsa-miR-3130-3p, hsa-miR-3135b, hsa-miR-3144-3p, hsa-miR-3148, hsa-miR-3159, hsa-miR-3190-3p, hsa-miR-329-3p, hsa-miR-331-5p, hsa-miR-339-5p, hsa-miR-340-5p, hsa-miR-342-3p,
hsa-miR-3605-5p, hsa-miR-3611, hsa-miR-362-3p, hsa-miR-3646, hsa-miR-3659, hsa-miR-3671, hsa-miR-3681-5p, hsa-miR-3690, hsa-miR-376b-5p, hsa-miR-376c-5p, hsa-miR-377-3p, hsa-miR-3914, hsa-miR-3916, hsa-miR-3941, hsa-miR-3944-5p, hsa-miR-409-5p, hsa-miR-410-3p, hsa-miR-421, hsa-miR-425-5p, hsa-miR-4254, hsa-miR-4266, hsa-miR-4272, hsa-miR-4282, hsa-miR-4289, hsa-miR-4298,
hsa-miR-4302, hsa-miR-4306, hsa-miR-4325, hsa-miR-4424, hsa-miR-4433a-3p, hsa-miR-4433b-5p, hsa-miR-4434, hsa-miR-4436b-3p, hsa-miR-4445-3p, hsa-miR-4446-5p, hsa-miR-4458, hsa-miR-4474-5p, hsa-miR-4476, hsa-miR-4482-3p, hsa-miR-4491, hsa-miR-4495, hsa-miR-4500, hsa-miR-450b-3p, hsa-miR-4516, hsa-miR-4531, hsa-miR-4632-5p, hsa-miR-4638-3p, hsa-miR-4644, hsa-miR-4646-3p, hsa-miR-4657,
hsa-miR-4662a-5p, hsa-miR-4668-5p, hsa-miR-4678, hsa-miR-4684-3p, hsa-miR-4695-3p, hsa-miR-4698, hsa-miR-4709-5p, hsa-miR-4713-3p, hsa-miR-4714-3p, hsa-miR-4738-3p, hsa-miR-4742-5p, hsa-miR-4752, hsa-miR-4755-5p, hsa-miR-4764-5p, hsa-miR-4765, hsa-miR-4780, hsa-miR-4786-3p, hsa-miR-4789-3p, hsa-miR-4793-3p, hsa-miR-4803, hsa-miR-483-3p, hsa-miR-490-5p, hsa-miR-5006-3p, hsa-miR-500a-3p, hsa-miR-501-3p,
hsa-miR-502-3p, hsa-miR-503-3p, hsa-miR-505-3p, hsa-miR-506-5p, hsa-miR-513b-5p, hsa-miR-5189-3p, hsa-miR-518a-5p, hsa-miR-5191, hsa-miR-5192, hsa-miR-519d-3p, hsa-miR-519d-5p, hsa-miR-520d-5p, hsa-miR-524-5p, hsa-miR-526b-3p, hsa-miR-527, hsa-miR-539-5p, hsa-miR-544a, hsa-miR-545-3p, hsa-miR-548aa, hsa-miR-548aj-5p, hsa-miR-548ap-3p, hsa-miR-548as-3p, hsa-miR-548g-5p, hsa-miR-548p, hsa-miR-548t-3p,
hsa-miR-548x-5p, hsa-miR-551b-5p, hsa-miR-552-3p, hsa-miR-5586-3p, hsa-miR-5590-3p, hsa-miR-5591-3p, hsa-miR-561-5p, hsa-miR-5681b, hsa-miR-5683, hsa-miR-5689, hsa-miR-5703, hsa-miR-577, hsa-miR-583, hsa-miR-593-3p, hsa-miR-603, hsa-miR-6077, hsa-miR-610, hsa-miR-6124, hsa-miR-614, hsa-miR-623, hsa-miR-633, hsa-miR-638, hsa-miR-644a, hsa-miR-6508-5p, hsa-miR-6509-5p,
hsa-miR-651-3p, hsa-miR-6515-3p, hsa-miR-670-3p, hsa-miR-671-5p, hsa-miR-6717-5p, hsa-miR-6730-5p, hsa-miR-6731-3p, hsa-miR-6731-5p, hsa-miR-6735-5p, hsa-miR-6749-3p, hsa-miR-6753-5p, hsa-miR-6757-5p, hsa-miR-6758-3p, hsa-miR-6771-3p, hsa-miR-6780b-3p, hsa-miR-6783-3p, hsa-miR-6788-5p, hsa-miR-6804-3p, hsa-miR-6816-3p, hsa-miR-6826-5p, hsa-miR-6832-3p, hsa-miR-6833-5p, hsa-miR-6849-5p, hsa-miR-6859-5p, hsa-miR-6861-3p,
hsa-miR-6861-5p, hsa-miR-6871-5p, hsa-miR-6873-5p, hsa-miR-6876-5p, hsa-miR-6878-5p, hsa-miR-6879-5p, hsa-miR-6888-5p, hsa-miR-6892-5p, hsa-miR-7-5p, hsa-miR-7159-3p, hsa-miR-7159-5p, hsa-miR-7162-3p, hsa-miR-759, hsa-miR-764, hsa-miR-769-3p, hsa-miR-7843-5p, hsa-miR-7847-3p, hsa-miR-7977, hsa-miR-8053, hsa-miR-8067, hsa-miR-8080, hsa-miR-8085, hsa-miR-8485, hsa-miR-875-5p, hsa-miR-885-5p,
hsa-miR-892c-5p, hsa-miR-9-5p, hsa-miR-93-5p, hsa-miR-936, hsa-miR-9500, hsa-miR-98-5p
